Transcription factor: NR2F6 (nuclear receptor subfamily 2 group F member 6)
Species: Homo sapiens
Database: ChEA3 tissue library, circulatory
Content: genes co-expressed with the factor in samples of this tissue

Co-expressed genes (300):
ANTKMT, FASTK, C8orf82, KIAA2013, GPS1, B3GALT6, NME3, SLC66A2, TPGS1, PRR7, CSNK1G2, ENDOG, ABHD8, NUBP2, TRABD, TRMT2A, MPG, SELENOO, TMEM121, PPP6R2, TP53I13, PTDSS2, CCDC106, PEX10, SDHAF1,
POLRMT, SHARPIN, TRADD, SLC4A2, FPGS, TMUB1, ZFTRAF1, FZR1, YIF1B, ABHD16B, PAOX, NR1H2, E4F1, FLYWCH2, ZNF775, TSEN34, IL17RC, RNF187, LRFN4, PTGES2, NAT14, OGFOD3, MAP2K2, CENPB, TMEM161A,
EVA1B, SLC75A1, LRRC14, DEXI, SLC33A2, SLC25A1, ENKD1, FDXR, CTDP1, RITA1, CTU1, CEP131, GLI4, UNC119, RFNG, PNKP, PUSL1, OGFOD2, MAP1LC3A, FKBP8, SH3GLB2, GCAT, FBF1, FBXW5, ABHD17A,
NELFB, PPP1R16A, ZNF668, ISOC2, CHLSN, ZNF787, ZNF446, ZNHIT2, ZNF428, KCTD17, ARRDC1, LLGL1, MACROD1, TAF6L, SPATA2L, CLTB, MCAT, MPND, WDR18, ATG4B, CCDC102A, RING1, BRAT1, MAF1, BTBD2,
SIX5, B4GALT2, STUB1, TMEM250, MYO1C, SKIC2, SLC25A11, IRF2BP1, DVL1, MRPS34, COPE, CCDC61, ZNF837, SGSM3, NDUFS8, MBD3, NMRAL1, RP11-80H5.5, YIF1A, MZT2B, NPRL2, PCBP4, MCRIP1, RCCD1, ZNF672,
PTOV1, WDR24, YIPF2, ERCC1, TBL3, ACTL10, TMEM129, FLYWCH1, NTHL1, ST3GAL3, ARFGAP1, PPAN, BAD, SH2B2, ZBTB48, SSNA1, NSMF, TWF2, THAP7, ALKBH4, TSR3, GFER, LRRC45, CCDC85B, HMG20B,
ALKBH7, RBM42, CPTP, CCM2, CDK5, DUS1L, CFAP410, EIF3G, DGCR6L, SMPD2, TCF25, GAS2L1, PPP1R37, PYCR1, PPP1R35, GAMT, TAB1, NAA80, ADAT3, THAP4, UBL4A, B4GALT7, METTL26, JMJD8, ZNF580,
STK11, FO538757.1, MLST8, KLHL17, CROCC, SLC52A2, ATP5F1D, ADCK2, RABL6, METRN, ZNF768, NME4, CHMP6, COMTD1, TMED1, SCYL1, SENP3, HACL2, FAM174C, GALK1, JMJD7, ZNF771, PPP2R1A, AJM1, SNAP47,
CAPN10, DOHH, HDAC11, AGPAT2, ESS2, CCS, ZBTB17, OTUD5, MGAT4B, SDF4, PIN1, SSH3, SCRN2, NECAB3, SLC25A39, GRHPR, TPRN, ESRRA, TMEM259, TEX264, TCIRG1, SMARCD2, RASSF7, CUEDC1, ACOT8,
HPS6, SLC39A1, FAAP100, RHOT2, ZDHHC12, CCHCR1, UBALD1, ABCF3, CCDC22, LRWD1, PPP4C, EPN1, PPM1J, DAPK3, ZNF784, SNRNP70, MIIP, BCAT2, SLC45A1, IDH3G, ACTR1B, SAMD1, CPSF4, CLPP, HYAL3,
FBXL8, FAM50A, STK16, CDC34, CCNQ, MED16, SPR, TPRA1, VAV2, QTRT1, PEX11G, TTC36, PSD, DNASE1L2, BBLN, ZNF579, HGH1, ADCK5, USF2, FAAP20, BCL7C, SAC3D1, ZGPAT, ZMYND19, CDK16,
RNF123, MUS81, VPS37D, GIPC1, SSBP4, ZFPL1, RHBDL1, COQ8B, MAP7D1, SLC39A3, AKAP8L, RABGGTA, MAP3K10, ALG12, ZBTB22, MTG1, FAM89B, KATNB1, MRPL28, OXLD1, TRIM28, UCK1, VPS26B, RNF126, TSSK6
